Organism: Rattus norvegicus
Source: Gene Ontology annotations
Aspect: molecular function
Evidence codes: IEA electronic annotation; ISO sequence orthology; ISS sequence or structural similarity

Genes annotated directly (4):
- Dclre1a (DNA cross-link repair 1A): enables, IEA; ISO
- Dclre1b (DNA cross-link repair 1B): enables, IEA; ISS; ISO
- Dpep1 (dipeptidase 1): enables, IEA; ISS; ISO
- Mblac2 (metallo-beta-lactamase domain containing 2): enables, IEA; ISO

GO term: beta-lactamase activity
Catalysis of the reaction: a beta-lactam + H2O = a substituted beta-amino acid.
Identifier: GO:0008800
Parent terms: is a hydrolase activity, acting on carbon-nitrogen (but not peptide) bonds, in cyclic amides
